# maintenance of protein location in mitochondrion

Organism: Homo sapiens
Source: miEAA, miRPathDB GO Biological process mature

microRNAs (3):
hsa-miR-125a-5p, hsa-miR-125b-5p, hsa-miR-143-3p
